olfactory bulb, principal part
Mus musculus (genes given as human orthologs), Harmonizome dataset Allen Brain Atlas Adult Mouse Brain Tissue Gene Expression Profiles

Set type: tissue
Association: gene-tissue associations by differential expression of gene across tissues
Measurement: gene expression by in situ hybridization

High expression (976):
CLDN5, ALX3, OTOP2, SALL1, TSPAN15, LHX9, HOMER2, LAMA3, ADCY8, PPFIBP1, UBA7, SALL3, EOMES, AKAP13, KIAA0513, FAM184A, NAV1, CDHR1, APOLD1, FOSB, SCYL2, FGF8, FAM20C, FILIP1L, PRSS36,
FSTL5, LGR6, HEYL, DDX17, ABL2, INPP5J, LGR5, ZBTB38, GCNT1, FURIN, SP8, PSME4, NPFFR2, NMB, SCN10A, MAP3K1, KDM5B, FRZB, PHF2, FYB1, NTN4, SYT10, FBLN2, PCBP3, COL24A1,
GPSM1, DMRTC2, CSDC2, PPM1J, KANK3, PCDH10, HEY2, CDKN1A, CACNG5, AMPD2, CIMAP1C, SEC24C, DYRK1B, MTOR, TNPO1, ZEB2, PACSIN2, EVI5, TJP1, EEPD1, CCDC88A, TXNRD3, PLPPR5, ASIC1, SNX7,
RHOBTB3, PPM1E, CTBP2, PLEKHA5, ANKRD34C, LRRC55, PITPNM3, PTGES, KIFC3, CCL11, ITGAV, HYCC1, PLEKHA1, CNIH4, ANKDD1B, DLGAP4, FAM171B, GRB2, KCNB2, INSYN2A, CARNMT1, PPP3CC, GAREM1, PLEKHA2, ISLR,
URM1, PCDHB15, PKNOX1, CLN6, GNAI3, PBX3, ITGA6, GALNTL6, NOCT, LRP4, ADAMTS5, PRIM1, CPA6, NRIP3, MPP2, TH, PTPRO, OPHN1, ARX, AMIGO1, RAP1B, CCDC33, PPIC, APC, CACNG7,
SLC27A1, KDM6B, RASA2, ADAMTS19, INHBA, STOX2, NRARP, GRIP2, FOS, LUC7L3, SCAMP2, LANCL3, NDNF, SYNPR, KCNAB3, SCGN, ZBTB40, CDIN1, OSBP, KIF2A, GRIK3, EML5, RGR, SEMA6A, PTEN,
PRSS23, SLC12A6, CAPN6, OR10W1, LRCH2, TSACC, NRSN1, RASA1, IST1, SOX4, HES5, TXLNB, CACNA1D, MED26, ST6GALNAC3, IPO13, KLF12, TSHZ1, XPNPEP1, FLVCR2, TLCD3B, RASA3, C1QC, NTRK2, CAND2,
PURG, SIPA1L1, CDK11A, GSE1, C11orf96, DEPTOR, PLP2, PIK3R1, HMGN1, PLEKHO1, DLX2, FGF12, ANKRD45, LRP8, PTN, ZDHHC18, TRDN, MEIS2, GNG4, KIRREL3, GID4, COL6A1, MGME1, OGFOD2, PROK2,
SIM2, CPNE4, LNPEP, GARIN2, PURB, TMEM35A, ARHGEF11, SERPINE2, RAD17, SASH1, TRA2A, SEMA3C, PNISR, TTPAL, LHFPL3, PALM3, CCR3, ZNRF1, RAB3B, DCLK2, PRCC, DNMT1, PCDHGA10, PSMB11, NRROS,
TMCO6, DSCAML1, HCN4, TAFA3, ADIPOQ, TP53INP2, AGBL5, SRRM4, DCX, CDK12, TMEM266, HOXC12, CNTROB, XRCC3, METAP1D, NET1, PENK, TMEM106B, TAB1, EPC1, HHEX, USP6NL, TEX38, DLL1, SH3BP4,
CASK, GRIA4, CASP2, STRBP, DACT1, SEBOX, PACSIN3, NCOR2, GRIP1, SLC12A9, SCUBE1, CNPY1, ATP1A2, DISP3, SP3, IGSF3, SSB, SRSF2, NFATC1, SLC16A8, SOST, CLK4, HNRNPH1, CNRIP1, METTL2A,
GJD2, NPR1, ABCD3, TARDBP, RAPGEF3, CEP57L1, PCDHGA9, CDHR5, BRF1, SDR42E1, RNF181, TBX6, B4GALNT2, CACNA1H, ZNF516, PCDHGA11, ANKRD52, LHFPL6, EYA3, BSDC1, MACROH2A2, EIF2AK4, SEMA6C, CD300A, TEX46,
KIF26B, FOXF2, CNN3, MALT1, CIC, ZNF143, HDAC5, APOOL, KCTD21, CLIC1, RALGAPA2, POLR3B, ZNF202, PYGO1, MITF, HDAC4, TKT, MMD2, FAM135A, PDE4DIP, SSC5D, NIPBL, TMA7, CDCP1, YES1,
RASA4, BCL6B, CD2, SNX24, ASIC4, CCDC134, ZNF664, PRIMPOL, MIDN, SP2, GREM1, ROBO2, KDM5C, CNTNAP3, PSORS1C2, CYP2J2, PAX6, FKBP15, AIG1, SERINC5, NFXL1, ZC3H4, ZNF608, SEC14L1, PROKR2,
SACK1B, FFAR4, ACR, ZNF598, CCN2, PRDM14, GARIN5B, MAMDC2, CHMP2B, IQCC, KMT2C, CXXC1, TREM2, TCP11L2, CBY1, HMGXB4, MBOAT2, CDC42SE1, PID1, MAP6D1, UTP18, ART1, GUSB, OTUD6A, WNK4,
ADRA1A, TCERG1L, BNIP5, FRS2, CPNE8, INPPL1, ABR, TASOR, FAF2, CACNG2, CCDC181, MAPKAPK3, MBD2, MEX3D, RSBN1, SLC30A2, TAF15, CHST11, LRRC1, AKAP8L, RBM20, DDX6, SERPINI1, AJAP1, LYSMD4,
CSNK1A1, LGR4, JARID2, CMIP, PPT2, NUP153, PHF6, ZNF12, TNFAIP8, SLC9A9, LUC7L2, KCNF1, CRHR1, KIF2B, OMP, STXBP3, CTDSPL, DCHS1, IRF2BPL, BICRA, TBC1D22B, CIZ1, FAT3, TM6SF1, CELSR3,
GP1BA, IRF4, DECR1, IQSEC3, GABRB3, SELENOP, PAPOLG, PCDHA7, RAMP2, SPMIP10, UBR3, XRCC1, ZNF462, TBX2, RAPGEFL1, GRIK5, TNRC18, KDM6A, NCF2, PCDH20, TRH, NPY, CEP63, GAPDH, PCIF1,
ABCA1, SYK, SYAP1, VAMP7, TMEM168, ACVR1, FGD1, PEX26, SV2A, CCNT2, MED13, ZKSCAN3, NAB1, C8A, EVI2B, BPTF, MYORG, PTGR1, YPEL4, TOP2B, CTDSP1, STXBP6, C1orf159, PNRC2, SHB,
SHANK2, FMN2, TSLIG3B, OXSM, PPP1R3C, ACVR2B, ZNF583, AMELY, GRIA2, DNAH11, E2F7, PATL1, SRGAP3, MBD6, MMS19, NEUROD2, IL1RAPL1, ZSWIM9, ZNF775, GAPT, LIX1, PKN2, SORCS2, ZKSCAN5, RGCC,
CTBS, IGFBP5, DNAL4, HDDC3, LMNB2, TP53BP2, TNXB, SLC2A12, ZNF729, SNTG2, TBX21, NUP93, NUP107, GPR61, CDH4, CDKN1B, LRRC2, PUM2, RHBDL3, FYN, MANSC4, HSD17B14, ZBTB12, OR10P1, PM20D1,
SEC14L2, IFT140, MNT, HCN3, DFFB, SLC1A3, ZMIZ2, LY86, GAD1, JUP, KY, GLIPR1L2, FOXN4, BCLAF3, RTBDN, MXD3, ZNF276, RAB11FIP4, RRAGD, CSGALNACT1, RSPO3, DHX40, STK40, TTYH3, BRCC3,
GLDC, ADAMTS9, MMP25, ROBO4, IGLON5, WLS, SON, PCF11, ADGRB1, CLDN7, SORCS3, UNK, MLST8, TRIM24, ZNF385B, CHST4, NAV2, CELF2, RAP1GAP2, ANKFN1, ZNF3, AZIN1, EHD2, ISX, CHML,
CHST15, ARID1A, ZNF146, NR4A1, ABHD13, ZNF385A, DGKE, SLCO5A1, CDC42SE2, HTRA3, SPIDR, CCDC12, DKK4, KCNA4, VSIG2, ATP8B2, CALHM6, TMEM243, IFIT2, KCTD12, STK38L, PLCG1, PDE1C, H2AC25, DOCK10,
FMO3, RAI2, TMEM132D, SHLD1, EID2B, ASXL3, RTL6, KLF3, PPP4R1, LMCD1, MAGEA10, PEX5, TMEM131L, KCNH5, GFY, AP3S1, NHERF1, ANKRD23, SOX30, LDB1, ELL3, CEBPE, RSPH6A, KCNJ3, BACE2,
HTATIP2, MED9, CARMIL1, DUSP14, FN1, CCSAP, C1QA, TICAM2, PLA2G5, ZNF688, PRSS46P, CDC42EP3, STKLD1, SMARCE1, HOXD12, RBM5, PLEKHM3, RRH, SH3RF1, RASL11B, SERTAD4, OR4D6, SS18, PRMT2IP, DERL3,
C5orf34, MED23, XPO5, OSR2, PIWIL2, MYBL2, CD37, CDK13, TOP1, SMARCAD1, LCAT, AFG2A, MORC2, SOS2, NAT14, HEG1, ZCCHC8, STX6, ING4, ZFP36L2, TMEM52B, CBLL1, GYPC, PLA2G2D, VAMP2,
PIK3IP1, TET1, RAB19, ANAPC1, ANO4, MAPKBP1, MCPH1, DBX2, TTC28, ACTR5, FMOD, MKNK2, HEXB, BMF, ERVFRD-1, NOTCH2, CCDC57, NALF1, TMEM139, BTG2, PEX11A, WIZ, GTPBP1, CCDC171, REV3L,
PCDHB8, PHKA1, TEX2, PCDHA10, CD68, CNOT9, LCA5, SLC25A19, TNIP3, NHERF4, RETN, ZSCAN12, KLC1, TSPAN4, PLA2G2E, HNRNPL, AMZ1, CHD1, SLC4A4, POGK, POLD3, OR11A1, DUSP9, TXNDC16, PRRC2C,
ALG8, HDAC9, TLE2, DPF1, CERS6, TSSK4, SPATA13, HTRA1, ZNF711, CLPS, VTN, PALM, TBX3, ROM1, DLG2, RAB37, REV1, RASSF8, PCGF2, RAF1, TLN1, SESTD1, SEMA3A, HOXC13, TRMT9B,
MPEG1, ZNF518B, KCNJ4, MAML3, GALNT4, PLSCR4, PPP1R16B, PIK3R3, GSAP, ANO6, FXN, RELN, BEAN1, ID3, WDFY1, SPHK2, VSIG4, B3GALT1, DOLPP1, NCOR1, A4GNT, ZNF236, DLX6, FAM124A, BCL6,
JAK2, H2BC4, ANKRD60, CCNL1, ABHD4, RPS6KB2, PSIP1, MRGPRG, ARRB1, PTX4, PDE5A, TIMP2, CALB2, PGAP3, DENND2B, FOSL1, NAB2, PI16, SYBU, SPATA31G1, CSN2, OR1L8, KITLG, PAX2, SERTAD3,
CHERP, UBALD2, CDCA8, ODAM, DNAJC11, SFI1, HIVEP2, DEPDC7, AZGP1, MFSD11, PTPRZ1, ZNF512B, KAT6A, COMMD7, SEMA3F, PIM1, KMO, CXADR, PFKFB2, SIX2, IMPDH1, TMOD3, BATF2, NTN3, LACC1,
IBTK, RAB20, LY6G5C, C1QTNF4, MICU1, PCED1A, PRDM16, TOB2, FCRLA, RPTOR, NPAS4, ZC3H12B, PCDHGA12, FOSL2, ADGRF4, ZBTB7C, TIMM29, EPAS1, HBP1, BTG1, SLC22A3, TREX1, ACSBG1, AGTRAP, INCENP,
SAG, RGSL1, ALOX5AP, FKBP5, WNT7A, VWA1, ZFYVE1, OR1Q1, RUFY1, SARM1, GRXCR2, INTS6, SLCO1B3, SEMA3G, CCL2, B4GALT2, EVX1, SYT6, WBP1, GDPD4, DHX32, CHRNA10, AHRR, H1-0, SBF2,
NCOA2, PHF3, UBE2E3, LGALS9B, ATP11C, CARD6, GUCY1A1, PRSS27, FAM163B, CASP3, SUZ12, ZNF14, ARHGAP31, NOC2L, BEST2, TIPE2, FUT2, ANKS4B, HOXA10, THBS2, KHDRBS1, TSN, XYLB, SNAI1, IGFBP2,
UBAC1, VIPR2, HADH, UBP1, RAB5B, IL1RN, DLX1, SLC30A10, SLC25A21, KLHL31, FRYL, ARID3B, CLCN1, C1orf198, PRSS45P, BYSL, ITM2A, CHST14, PRP4K, CYB5D2, FNDC7, PGM2, NR1I2, CLVS1, USP46,
RNF223, MBD3, PLA2G3, TOB1, CDT1, PLXNA3, MRPS5, ACKR5, CYP20A1, ATXN7, ETFDH, AQP7, CACTIN, TENT4B, UBALD1, GMEB2, PRUNE2, CXorf66, SH3BGRL2, CEP120, CMKLR1, PREP, C11orf52, COL9A2, PHF12,
BAMBI, GPRC5B, GATA2, STOM, VPS9D1, PIANP, WDR20, YPEL2, GJA1, GMNC, CIRBP, PRSS57, CYTH1, PCDHGA1, CAMK1, BAG4, RBM7, TMEM234, QTGAL, DRAP1, DAXX, ZNF445, BTAF1, C8orf74, LOC728763,
SLC22A25

Low expression (614):
NPAS3, EPHB2, PTPRCAP, MIB2, PGLYRP1, SLC17A4, TIMM8B, CEACAM1, YWHAB, HTR1B, TDRD1, AGRN, FAM161A, RNASE11, IL4R, FRMD5, WNT9A, EPS8L1, RRAGB, ATPSCKMT, NPAS1, GPRIN3, CCDC136, A1BG, MPHOSPH6,
IL10RA, OR52D1, FBXL18, QNG1, SRP54, FAM135B, LOC100129361, HPCA, RPH3AL, PDLIM1, PPWD1, TELO2, TNFAIP3, KPNA3, HMX3, PTPN18, CERS3, SLC35H1, MEGF8, SLC39A11, SLC6A18, LOXL4, AKIRIN1, DOP1B, BLOC1S1,
RPH3A, CHRNA4, UBFD1, CUTC, SLC71A1, RPL26, TEKT4, IL12A, NRF1, RAMP3, CHRNA1, APBB1IP, ADCY4, TAAR5, CRACR2A, SMPDL3B, PRXL2B, GMPPA, KLHL26, CYS1, PPID, TRAPPC12, ACTR3, EPHA8, STAT5A,
INTS3, DVL1, GALNT9, LYPD6, SSBP3, ADAMTS3, C14orf39, TEKT3, CEP57, ROCK2, ECEL1, CDC5L, MAP4K2, TAPT1, TERF2IP, TBATA, FDX1, SMARCA2, DAB2IP, OGFOD1, PSMB1, KDELR2, CABYR, LGALS1, AFF3,
LMTK3, TESMIN, SST, FECH, SGTB, GNPNAT1, FADS3, MMAA, TAAR9, LAG3, HGSNAT, PRPF4, AURKA, CDH7, CLEC11A, TRIM3, PALS1, TMC6, CEP15, ELK1, NUDCD3, COX7A2L, EML1, FBLN1, AGTPBP1,
ETFA, KLF7, PGM2L1, BEND6, PHYHIP, BCAM, DUSP26, SLC26A1, ACKR3, PAFAH1B1, ACSL1, KIFC2, E2F2, HSPD1, NINJ1, BST1, GOSR1, MAEA, RGS18, MAPK9, ANGPT4, KCTD10, OVCH2, CDK1, SPOCK1,
TOR1AIP2, VPS41, NR1H4, TPRG1L, RAB6B, IGFALS, ADAM23, USP33, SIX3, ADNP2, DNAJC25, GMFB, ALG6, ABCA3, SKP1, AKR1E2, CPT1C, LTB4R, AGXT2, NPDC1, ATP8A2, TRIM32, G3BP2, GJD4, EIF4G3,
PON3, MAP3K5, CHD2, LIMK1, BMAL1, STX18, SRI, SLC24A1, ACSM5, LDAH, TOMM34, MARCHF5, CHRD, RGS2, HERC2, AKR7A2, TDRP, RPS7, COG7, MANBA, RTP4, PDCL3, ATP5IF1, RPS6, CMTM4,
SLC30A7, BATF, PRKAG2, ANKRD44, GRK5, GABBR2, CD274, HSPB7, MRPL35, HSPBP1, TMEFF1, SUMO3, MCAM, BIRC2, GAL3ST3, GRM3, ZNF565, MPDZ, TMED1, GGN, RANBP1, POGLUT1, ZCWPW2, ATMIN, SLC25A33,
KREMEN2, OLA1, MRPL37, GNG3, GNPAT, KAZN, CHIT1, SLC25A43, HAX1, TATDN3, XPO7, GUK1, E2F6, SSR1, PHAF1, NCAPH2, NDUFS8, MSMO1, NEFL, NIPA1, EPHB4, GSK3B, AR, ABTB1, RGN,
CFAP20, APMAP, NAE1, SCN4B, GYS2, LOC101928761, ARHGEF15, CEP250, EPHB6, CHP1, ENDOD1, ESD, MRPS18A, MRPS31, ME1, SEPTIN10, CTTN, PSTPIP2, SGK1, LTN1, MPP1, FZR1, TMEM67, HSPB8, DAD1,
TRPV6, ARRDC3, OPRL1, OTX2, ATP2C1, STOML2, SFN, NDUFA2, MIA, BLOC1S6, BNIPL, MYADM, CYFIP2, AP3M1, MEGF9, NRL, MFSD1, GTF2H4, EMC2, YARS2, NGFR, ZNF354B, CORIN, ZNF524, TSPAN6,
INO80D, AGPAT2, CAMSAP1, DDX52, SIAE, FLOT2, BIVM, POT1, ENGASE, SPRYD3, ITFG1, RAB9B, MAP2K3, TMPRSS15, SLC6A15, KLHDC10, TMEM72, KCNJ13, SLIT2, GPR176, SUMO1, CHID1, ASPG, UIMC1, TSEN15,
ADGRL2, SAMD11, TM2D3, EIF3G, FLNB, TFR2, CNR1, PBLD, CABP7, PANK4, MCAT, MMGT1, RLN3, ANLN, TAF9, RBMS3, STK17B, CYB5R1, PGLYRP3, ELOVL7, ABHD15, FANCI, ALAS2, MKLN1, UBXN10,
ZNF593, SSTR1, MRPS34, ALDH18A1, ADAM15, NDFIP2, ACOT13, C4orf50, ABHD14B, RNF130, AKAP6, NMNAT2, ILDR1, B4GALT3, VAPB, NCKIPSD, MAPK10, ZNF616, VPS13C, PLSCR3, SLC24A5, MAPK8IP1, RPL10, PEMT, PCDHA2,
POLR2F, APLN, DKK2, RP9, PPFIA3, PPAT, ADGRG6, MSGN1, PICALM, NDUFB2, LHX1, ANKRD13D, TACR1, AP2M1, ATG4B, NECTIN4, NIT2, DNAJA2, COLEC11, MYOF, ANKRD24, MYL2, OSBPL1A, EXOG, CUL4A,
BPIFB2, PTPN5, GDPD2, DPCD, DDT, FBXO10, H2AZ1, BAX, SPNS2, SEMA4F, SLC67A1, ADGRG7, DYNC1LI2, KLC2, NPB, ARL1, SDR39U1, BNIP3, ENTR1, IER3, APOBR, CACNA2D3, IGFBP3, GATAD1, PAQR7,
USP14, RPS4Y1, SART3, SIN3B, NDUFV2, CEP55, UHMK1, CLCN6, KIF22, VTI1B, EIF2B1, WSB2, UGT3A1, CSTA, HSH2D, CAPRIN1, LPL, CFAP43, OMG, SIX5, LRP1, NCKAP1, GBX2, SYT2, ADAM9,
DENND6A, AGA, RCHY1, ZDHHC20, CFAP70, CCL4, UCHL1, CCDC68, NEURL1, RPS10, TAF1A, SEC61G, SUCLA2, GTF2B, ACAD9, ARAP1, B4GALT6, SMIM5, TAS1R1, HOXA4, BOD1L1, ZNF706, MFAP5, LEPROTL1, PTGES3,
HDAC8, POLG2, SH2D5, CAB39L, CDC16, MFSD6, ZNF189, AFP, MBNL1, HDX, CAPZB, PKIB, MAP6, MPC2, HGH1, CPEB2, ABRACL, CACNA1B, SLC35A5, RHBDD1, DGCR2, POC1B, WASHC3, PSEN1, SDHD,
MEA1, ACY1, VDAC3, SAMD7, CER1, HOXD10, MYO1C, USP20, VCAM1, CYRIB, DTNB, CTPS1, DRC2, GJB3, DLL4, RPS8, RNF6, GAS1, SPINT2, RPL6, PROX1, DSG3, TRAIP, RPS24, EPHA1,
CYB5A, OR56A4, RAB24, ATG16L2, ALS2, SLC25A11, EPHA7, AKAP3, WIPF2, FGFR4, OR2T1, SPAG5, ZDHHC1, TMEM54, NSG1, MMUT, ST8SIA3, ZDBF2, REEP5, MAP3K8, NCOA7, STIM1, MAGEE1, CHCHD4, RUVBL1,
SLC30A9, TXNDC8, SNX12, P4HTM, SUPT3H, SULF1, SLC36A4, CLDN23, HSPH1, CNBD2, GNG13, NEU4, DIP2A, SUPT16H, NCALD, SATB1, GPR37, LRRC75B, C18orf32, FAM120B, BCAP31, SNX3, SYCP3, EIF3D, CYP26B1,
ATP9B, ALKBH6, MAGEL2, RUNX1, FAM149A, SLC1A6, STMN4, SSH3, ASL, PNMA5, CD99L2, MYCBP2, PDCD6IP, PDK3, PDP1, DCST1, KLHL21, DNAJA3, EDF1, WWOX, GRK2, TRAPPC4, EEF1AKMT1, RNF115, DMAC2L,
DBT, SLC22A4, DRC4, JAG1, MPC1, LONP2, OR5A1, ATP5MF, YJU2, MAD1L1, ECE2, DBNL, QTRT2, NOP58
